microRNA set: GUCAACA
Species: Homo sapiens
Database: miEAA, miRBase Seed family mature

microRNAs (1):
hsa-miR-505-3p
